Organism: Homo sapiens
Source: Probes & Drugs

Targets (6):
- DRD2 (dopamine receptor D2): biochemical pActivity 8.06; cellular pActivity 8.2
- DRD3 (dopamine receptor D3): biochemical pActivity 7.1
- DRD4 (dopamine receptor D4): biochemical pActivity 6.77
- HTR1A (5-hydroxytryptamine receptor 1A)
- HTR1B (5-hydroxytryptamine receptor 1B)
- HTR7 (5-hydroxytryptamine receptor 7)

Compound: PD150449
